Organism: Rattus norvegicus
Source: Gene Ontology annotations
Aspect: molecular function
Evidence codes: IDA direct assay; IEA electronic annotation; ISO sequence orthology; ISS sequence or structural similarity; TAS traceable author statement

Genes annotated directly (9):
- Vdac1: enables, IDA PMID:12438411
- Aqp6 (aquaporin 6): enables, IDA PMID:12177001; TAS
- Mcoln3 (mucolipin TRP cation channel 3): enables, IEA; ISO
- Slc26a7 (solute carrier family 26 member 7): enables, ISO
- Gabrb1 (gamma-aminobutyric acid type A receptor subunit beta1): enables, IDA PMID:2479580
- Panx1 (Pannexin 1): enables, ISS; IEA; ISO
- Mcoln1 (mucolipin TRP cation channel 1): enables, ISO
- Lrrc8a (leucine rich repeat containing 8 VRAC subunit A): contributes to, IEA; ISO
- Slc1a1 (solute carrier family 1 member 1): enables, ISO

Further genes annotated to more specific terms (85):
AABR07051831.1, Ano1, Ano10, Ano2, Ano4, Ano5, Ano6, Ano7, Ano8, Ano9, Best1, Best2, Best3, Best4, Bsnd, Cftr, Chgb, Clca1, Clca2, Clca4, Clca4l, Clca5, Clcc1, Clcn1, Clcn2,
Clcn3, Clcn4, Clcn5, Clcn6, Clcn7, Clcnka, Clcnkb, Clic1, Clic2, Clic3, Clic4, Clic5, Clic6, Clns1a, Gabra1, Gabra2, Gabra3, Gabra5, Gabra6, Gabrb2, Gabrb3, Gabrd, Gabre, Gabrg2, Gabrg3,
Gabrp, Gabrq, Gabrr1, Gabrr2, Gabrr3, Glra1, Glra2, Glra3, Glra4, Glrb, Gphra, Lrrc8b, Lrrc8c, Lrrc8d, Lrrc8e, Mfsd8, Oca2, P2rx5, Pacc1, Slc17a3, Slc17a6, Slc17a7, Slc17a8, Slc1a4, Slc1a7,
Slc26a11, Slc26a8, Slc26a9, Tmc4, Tmem87a, Ttyh1, Ttyh2, Ttyh3, Vdac2, Vdac3

GO term: monoatomic anion channel activity
Enables the energy-independent facilitated diffusion of a monoatomic anion through a transmembrane aqueous pore or channel.
Identifier: GO:0005253
Parent terms: is a monoatomic ion channel activity; is a monoatomic anion transmembrane transporter activity
Child terms with annotated genes: volume-sensitive anion channel activity (10); chloride channel activity (77); voltage-gated monoatomic anion channel activity (19); fluoride channel activity (1); ligand-gated monoatomic anion channel activity (49)
